Set: Regulation of HSF1-mediated heat shock response
Species: Homo sapiens
Database: Harmonizome dataset Reactome Pathways 2024
Link: https://reactome.org/PathwayBrowser/#/R-HSA-3371453
Set type: pathway
Association: protein-pathway associations from curated pathways
Measurement: association by literature curation

Genes (81):
- AAAS (aladin WD repeat nucleoporin)
- ATM (ATM serine/threonine kinase)
- ATR (ATR checkpoint kinase)
- BAG1 (BAG cochaperone 1)
- BAG2 (BAG cochaperone 2)
- BAG3 (BAG cochaperone 3)
- BAG4 (BAG cochaperone 4)
- BAG5 (BAG cochaperone 5)
- CCAR2 (cell cycle and apoptosis regulator 2)
- COL4A6 (collagen type IV alpha 6 chain)
- CRYBA4 (crystallin beta A4)
- DEDD2 (death effector domain containing 2)
- DNAJB1 (DnaJ heat shock protein family (Hsp40) member B1)
- DNAJB6 (DnaJ heat shock protein family (Hsp40) member B6)
- DNAJC2 (DnaJ heat shock protein family (Hsp40) member C2)
- DNAJC7 (DnaJ heat shock protein family (Hsp40) member C7)
- FKBP4 (FKBP prolyl isomerase 4)
- GML (glycosylphosphatidylinositol anchored molecule like)
- GSK3B (glycogen synthase kinase 3 beta)
- HIKESHI (heat shock protein nuclear import factor hikeshi)
- HSBP1 (heat shock factor binding protein 1)
- HSF1 (heat shock transcription factor 1)
- HSPA12A (heat shock protein family A (Hsp70) member 12A)
- HSPA12B (heat shock protein family A (Hsp70) member 12B)
- HSPA13 (heat shock protein family A (Hsp70) member 13)
- HSPA14 (heat shock protein family A (Hsp70) member 14)
- HSPA1A (heat shock protein family A (Hsp70) member 1A)
- HSPA1B (heat shock protein family A (Hsp70) member 1B)
- HSPA1L (heat shock protein family A (Hsp70) member 1 like)
- HSPA2 (heat shock protein family A (Hsp70) member 2)
- HSPA4 (heat shock protein family A (Hsp70) member 4)
- HSPA4L (heat shock protein family A (Hsp70) member 4 like)
- HSPA5 (heat shock protein family A (Hsp70) member 5)
- HSPA6 (heat shock protein family A (Hsp70) member 6)
- HSPA8 (heat shock protein family A (Hsp70) member 8)
- HSPA9 (heat shock protein family A (Hsp70) member 9)
- HSPH1 (heat shock protein family H (Hsp110) member 1)
- MAPK1 (mitogen-activated protein kinase 1)
- MAPK3 (mitogen-activated protein kinase 3)
- MAPKAPK2 (MAPK activated protein kinase 2)
- MRPL18 (mitochondrial ribosomal protein L18)
- NDC1 (NDC1 transmembrane nucleoporin)
- NUP107 (nucleoporin 107)
- NUP133 (nucleoporin 133)
- NUP153 (nucleoporin 153)
- NUP155 (nucleoporin 155)
- NUP160 (nucleoporin 160)
- NUP188 (nucleoporin 188)
- NUP205 (nucleoporin 205)
- NUP210 (nucleoporin 210)
- NUP214 (nucleoporin 214)
- NUP35 (nucleoporin 35)
- NUP37 (nucleoporin 37)
- NUP42 (nucleoporin 42)
- NUP43 (nucleoporin 43)
- NUP50 (nucleoporin 50)
- NUP54 (nucleoporin 54)
- NUP58 (nucleoporin 58)
- NUP62 (nucleoporin 62)
- NUP85 (nucleoporin 85)
- NUP88 (nucleoporin 88)
- NUP93 (nucleoporin 93)
- NUP98 (nucleoporin 98 and 96 precursor)
- POM121 (POM121 transmembrane nucleoporin)
- POM121C (POM121 transmembrane nucleoporin C)
- RAE1 (ribonucleic acid export 1)
- RANBP2 (RAN binding protein 2)
- RLN1 (relaxin 1)
- RPA1 (replication protein A1)
- RPA2 (replication protein A2)
- RPA3 (replication protein A3)
- RPS19BP1 (ribosomal protein S19 binding protein 1)
- SEC13 (SEC13 homolog, nuclear pore and COPII component)
- SEH1L (SEH1 like nucleoporin)
- SERPINH1 (serpin family H member 1)
- SIRT1 (sirtuin 1)
- ST13 (ST13 Hsp70 interacting protein)
- TNFRSF21 (TNF receptor superfamily member 21)
- TPR (translocated promoter region, nuclear basket protein)
- UBB (ubiquitin B)
- YWHAE (tyrosine 3-monooxygenase/tryptophan 5-monooxygenase activation protein epsilon)
